Organism: Homo sapiens
Source: Gene Ontology annotations
Aspect: molecular function
Evidence codes: IBA biological aspect of ancestor; IDA direct assay; IEA electronic annotation; IMP mutant phenotype

Genes annotated directly (1):
- UBA5: enables, IDA PMID:15071506; IMP PMID:27545681; IDA PMID:27653677; IDA PMID:29295865; 4 more

GO term: UFM1 activating enzyme activity
Catalysis of the activation of the small ubiquitin-related modifier UFM1, through the formation of an ATP-dependent high-energy thiolester bond.
Identifier: GO:0071566
Parent terms: is a ubiquitin-like modifier activating enzyme activity
